mCRD-mediated mRNA stability complex
Rattus norvegicus, Gene Ontology annotations

A protein complex that binds to, and promotes stabilization of, mRNA molecules containing the major coding region instability determinant (mCRD) by bridging the mCRD domain and the poly(A) tail of the mRNA. In human, it consists of CSDE1, HNRPD, PABPC1, PAIP1 and SYNCRIP.

Identifier: GO:0106002
Synonyms: major coding region determinant of instability-mediated mRNA stability complex; major coding region instability determinant-mediated mRNA stability complex; major coding region instability determinant-poly(A)-bridging complex; major coding-region determinant of instability - poly(A) tail-bridging complex; mCRD-poly(A)-bridging complex
Parent terms: is a protein-containing complex; part of cytosol
Aspect: cellular component
Evidence codes: IBA biological aspect of ancestor; IEA electronic annotation; ISO sequence orthology

Genes annotated directly (5):
- Csde1 (cold shock domain containing E1): part of, IBA; ISO
- Hnrnpd (heterogeneous nuclear ribonucleoprotein D): part of, IEA; ISO
- Pabpc1 (poly(A) binding protein, cytoplasmic 1): part of, ISO
- Paip1 (poly(A) binding protein interacting protein 1): part of, IEA; ISO
- Syncrip (synaptotagmin binding, cytoplasmic RNA interacting protein): part of, ISO
